# eye (part 3 of 6)

Organism: Danio rerio
Source: ZFIN single-gene phenotypes, by affected structure or process
Aspect: zebrafish anatomy
Further genes annotated only to more specific terms: 589

Cavitated compound organ that consists of the neural retina, lens, cornea and iris and is the sensory apparatus of the visual system.

Genes whose perturbation gives this phenotype, continued:
- hdac8: (size) AB + MO3-hdac8 ZDB-PUB-180922-8; (size) AB + MO2-hdac8 ZDB-PUB-180922-8
- heatr1: (decreased size) heatr1<hi3028Tg> ZDB-PUB-060503-2; (decreased size) heatr1<hi932Tg/hi932Tg> ZDB-PUB-040708-1; (decreased size) heatr1<hi932Tg> ZDB-PUB-060503-2; 1 more
- hecw2a: (opaque) AB + MO1-hecw2a + MO4-tp53 ZDB-PUB-201120-157; (opaque) AB + MO2-hecw2a ZDB-PUB-201120-157; (opaque) AB + MO1-hecw2a ZDB-PUB-201120-157
- heg1 (heart development protein with EGF like domains 1): (edematous) heg1<nwc1/nwc1> ZDB-PUB-201120-147
- hel: (decreased size) hel<tg287/tg287> ZDB-PUB-140224-11
- hen: (morphology) hen<tu248/tu248> ZDB-PUB-970210-30; (quality) hen<tu248/tu248> ZDB-PUB-060503-2
- her8a: (edematous) TU + MO1-her8a ZDB-PUB-110519-34; (edematous) TU + MO2-her8a ZDB-PUB-110519-34
- hes4: (decreased size) her9<uky2/uky2> ZDB-PUB-200711-8
- hif1al: (decreased size) WT + MO3-hif1al ZDB-PUB-160115-4
- hinfp: (decreased size) hinfp<hi286Tg> ZDB-PUB-060503-2; (decreased size) hinfp<hi286Tg/hi286Tg> ZDB-PUB-040708-1; (decreased size) hinfp<hi286Tg/hi286Tg> ZDB-PUB-131121-26
- hipk2: (decreased pigmentation) WT + MO2-hipk2 ZDB-PUB-110110-12; (decreased pigmentation) WT + MO1-hipk2 ZDB-PUB-110110-12
- hmgb1a: (decreased distance eye) WT + MO3-hmgb1a ZDB-PUB-110518-55; (decreased distance eye) WT + MO4-hmgb1a ZDB-PUB-110518-55; (decreased distance eye) WT + MO5-hmgb1a ZDB-PUB-110518-55
- hmgn1b: (decreased size) WT + MO1-hmgn1b ZDB-PUB-190925-13; (decreased size) WT + MO2-hmgn1b ZDB-PUB-190925-13; (decreased size) WT + MO1-hmgn1b + MO2-hmgn1b ZDB-PUB-190925-13
- hmx1: (decreased diameter) hmx1<iro3/iro3> ZDB-PUB-210120-23; (decreased size) WT + MO1-hmx1 ZDB-PUB-121019-32; (decreased size) WT + MO1-hmx1 ZDB-PUB-080422-13; 1 more
- hmx4: (adjacent to eye) AB + MO1-hmx4 + MO2-hmx4 + MO4-tp53 ZDB-PUB-110519-31
- hnf1ba: (decreased size) hnf1ba<hi548Tg/hi548Tg> ZDB-PUB-040708-1
- hoxb5b: (hypoplastic) WT + MO2-hoxb5b ZDB-PUB-200804-7
- hps3: (decreased pigmentation) WT + MO2-hps3 ZDB-PUB-191130-2
- hps4: (decreased pigmentation) WT + MO1-hps4 ZDB-PUB-191130-2
- hps5: (decreased pigmentation) hps5<m454/m454> ZDB-PUB-130816-10; (decreased size) hps5<m454/m454> ZDB-PUB-130816-10; (decreased pigmentation) WT + MO2-hps5 ZDB-PUB-191130-2; 2 more
- hsf1 (heat shock transcription factor 1): (decreased size) WT + MO1-hsf1 ZDB-PUB-061227-12; (decreased circumference) WT + MO1-hsf1 ZDB-PUB-140220-10; (decreased diameter) WT + MO1-hsf1 ZDB-PUB-061227-12
- hspa8: (lacks all parts of type anterior chamber eye) hspa8<hi138Tg/hi138Tg> ZDB-PUB-221229-3; (decreased size) hspa8<hi138Tg/hi138Tg> ZDB-PUB-221229-3; (decreased size) hspa8<ouc9/ouc9> ZDB-PUB-221018-40; 5 more
- hspa9: (decreased size) hspa9<hi3366Tg> ZDB-PUB-060503-2; (decreased size) hspa9<hi2473Tg/hi2473Tg> ZDB-PUB-040708-1; (decreased size) hspa9<hi3366Tg/hi3366Tg> ZDB-PUB-081029-13; 1 more
- htt: (decreased size) AB + MO1-htt ZDB-PUB-090217-4; (decreased size) WT + MO2-htt ZDB-PUB-070629-2; (decreased size) WT + MO1-htt ZDB-PUB-070629-2
- iars1 (isoleucyl-tRNA synthetase 1): (decreased size) iars1<y68/y68> ZDB-PUB-160130-9
- ice1: (decreased size) ice1<hi3655dTg> ZDB-PUB-060503-2
- id2a: (decreased size) WT + MO1-id2a ZDB-PUB-101018-26; (decreased size) WT + MO1-id2a ZDB-PUB-120928-17; (cell decreased amount) WT + MO1-id2a ZDB-PUB-120928-17
- ift122: (decreased size) AB/TL + MO1-ift122 ZDB-PUB-100525-17; (decreased size) AB/TL + MO2-ift122 ZDB-PUB-100525-17
- ift172: (quality) ift172<hi2211Tg> ZDB-PUB-060503-2
- ift38 (intraflagellar transport 38): (decreased size) cluap1<au5/au5> ZDB-PUB-140628-4; (decreased size) cluap1<au5/au5> ZDB-PUB-121130-16
- ift54 (intraflagellar transport 54): (movement quality) traf3ip1<tp49d/tp49d> ZDB-PUB-031001-9; (degenerate) traf3ip1<m649> (AB) ZDB-PUB-990105-3; (elliptic) traf3ip1<m649/m649> (AB) ZDB-PUB-970210-22; 3 more
- ift57: (decreased size) WT + MO4-ift57 ZDB-PUB-080527-11; (quality) ift57<hi3417Tg> ZDB-PUB-060503-2; (decreased size) ift57<hi3417Tg/hi3417Tg> ZDB-PUB-080527-11
- ift70: (quality) ift70<m477> (AB) ZDB-PUB-060503-2; (degenerate) ift70<m477> (AB) ZDB-PUB-990105-3
- ift80: (decreased size) AB + MO1-ift80 ZDB-PUB-100309-25; (disorganized) AB + MO1-ift80 ZDB-PUB-100309-25
- ift88: (decreased size) ift88<tz288/tz288> ZDB-PUB-080527-11; (decreased size) WT + MO3-ift88 ZDB-PUB-080527-11; (quality) ift88<tz288/tz288> ZDB-PUB-060503-2
- igf2a: (decreased size) AB + MO1-igf2a ZDB-PUB-090921-16
- igf2b: (decreased size) AB + MO3-igf2b ZDB-PUB-090921-16
- ihha: (decreased size) em2Tg + MO1-ihha + MO4-tp53 ZDB-PUB-180331-4
- il10rb: (decreased size) il10rb<hi3147Tg> ZDB-PUB-060503-2
- il7r: (decreased size) il7r<nku2/nku2> ZDB-PUB-180223-24
- ilk: (decreased size) ilk<hu801/hu801> ZDB-PUB-121102-42
- impdh1a: (decreased size) AB + MO1-impdh1a ZDB-PUB-150226-2
- inpp5b: (decreased size) WT + MO2-inpp5b ZDB-PUB-130710-85; (decreased size) WT + MO2-inpp5b + MO4-tp53 ZDB-PUB-130710-85
- inpp5e: (decreased size) AB/TU + MO1-inpp5e + MO4-tp53 ZDB-PUB-121010-30
- inpp5ka: (decreased size) AB + MO2-inpp5ka ZDB-PUB-170214-14; (oblique orientation) AB + MO2-inpp5ka ZDB-PUB-170214-14; (decreased size) AB + MO3-inpp5ka ZDB-PUB-170214-14
- insm1a: (decreased size) WT + MO3-insm1a ZDB-PUB-130709-31
- insra: (decreased size) WT + MO1-insra ZDB-PUB-080825-33
- insrb: (decreased size) WT + MO1-insrb ZDB-PUB-080825-33
- ipo13b: (decreased size) AB + MO1-ipo13b ZDB-PUB-180428-4; (decreased area) AB + MO1-ipo13b ZDB-PUB-180428-4; (decreased diameter) AB + MO1-ipo13b ZDB-PUB-180428-4
- irx1a: (decreased size) WT + MO3-irx1a ZDB-PUB-060210-6; (decreased size) WT + MO4-irx1a ZDB-PUB-101108-27; (decreased size) WT + MO2-irx1a ZDB-PUB-060210-6
- irx4a: (decreased size) WT + MO5-irx4a ZDB-PUB-090106-31
- irx7: (decreased size) AB + MO3-irx7 ZDB-PUB-120430-19; (decreased size) AB + MO1-irx7 ZDB-PUB-080902-21; (decreased size) AB + MO2-irx7 ZDB-PUB-120430-19
- itf: (decreased size) itf<nt6> ZDB-PUB-060503-2
- itga5: (decreased size) itga5<kt451/kt451> ZDB-PUB-121102-42
- itga9 (integrin subunit alpha 9): (edematous) itga9<um267/um267> ZDB-PUB-191001-3; (edematous) y1Tg; y206Tg + MO3-itga9 ZDB-PUB-150307-2; (edematous) y1Tg; y206Tg + MO2-itga9 ZDB-PUB-150307-2
- ivy: (decreased size) ivy<tp30/tp30> ZDB-PUB-970210-16; (decreased size) ivy<tm271a/tm271a> ZDB-PUB-970210-16; (quality) ivy<tm271a/tm271a> ZDB-PUB-060503-2; 1 more
- jey: (quality) jey<cm15> ZDB-PUB-060503-2
- josd1 (Josephin domain containing 1): (malformed) AB + MO1-josd1 ZDB-PUB-100105-30
- kank2: (edematous) AB + MO1-kank2 + MO4-tp53 ZDB-PUB-150512-2; (edematous) AB + MO2-kank2 + MO4-tp53 ZDB-PUB-150512-2
- kars1: (decreased size) kars1<omf1/omf1> (NHGRI-1) ZDB-PUB-210629-14; (apoptotic process increased occurrence) kars1<omf1/omf1> (NHGRI-1) ZDB-PUB-210629-14; (decreased size) kars1<omf3/omf3> (NHGRI-1) ZDB-PUB-210629-14; 6 more
- kas: (decreased size) kas<ty122/ty122> ZDB-PUB-970210-16; (decreased size) kas<ty122/ty122> ZDB-PUB-060503-2
- katnal2: (decreased distance eye) katnal2<zf3701/zf3701> ZDB-PUB-220813-3
- kcnh1a: (immature) AB/TU + MO1-kcnh1a ZDB-PUB-120830-39
- kcnh1b: (immature) AB/TU + MO1-kcnh1b ZDB-PUB-120830-39
- kcnj10a: (movement quality) TL + MO1-kcnj10a ZDB-PUB-130402-14
- kcnj14: (decreased size) AB + MO1-kcnj14 ZDB-PUB-200115-9
- kctd10: (decreased size) kctd10<zf558/zf558> ZDB-PUB-140318-20
- kctd13 (potassium channel tetramerization domain containing 13): (increased distance eye) WT + MO1-kctd13 ZDB-PUB-150506-17
- kdm2aa: (melanoma present) kdm2aa<sa898/sa898> ZDB-PUB-170815-1
- kes: (decreased size) kes<s546> ZDB-PUB-060503-2
- kgp: (decreased size) kgp<s886/s886> ZDB-PUB-080519-1
- kif11: (decreased size) kif11<hi3112aTg> ZDB-PUB-060503-2; (decreased size) kif11<hi486Tg/hi486Tg> ZDB-PUB-040708-1; (decreased size) kif11<hi486Tg> ZDB-PUB-060503-2
- kif14 (kinesin family member 14): (decreased diameter) kif14<sa24165/sa24165> ZDB-PUB-181103-10
- kif3a: (decreased size) kif3a<sa1617/sa1617> ZDB-PUB-160730-7
- kif3b (kinesin family member 3B): (decreased size) AB/TU + MO2-kif3b ZDB-PUB-090424-25; (decreased size) AB/TU + MO1-kif3b ZDB-PUB-090424-25
- kif7: (decreased size) WT + MO1-kif7 ZDB-PUB-131107-5
- kl: (opaque) kl<zf3212/zf3212> (TU) ZDB-PUB-190912-13; (protruding) kl<zf3212/zf3212> (TU) ZDB-PUB-190912-13; (opaque) kl<zf3213/zf3213> (AB) ZDB-PUB-190912-13; 1 more
- klf4: (decreased size) AB + MO2-klf4 ZDB-PUB-110629-13; (decreased size) AB + MO1-klf4 + MO2-klf4 ZDB-PUB-110629-13; (decreased size) AB + MO1-klf4 ZDB-PUB-110629-13
- klf6a: (decreased size) gz15Tg + MO3-klf6a ZDB-PUB-100504-13; (decreased size) gz15Tg + MO4-klf6a ZDB-PUB-100504-13
- klf8: (decreased size) WT + MO2-klf8 ZDB-PUB-141223-6; (decreased size) WT + MO3-klf8 + MO4-klf8 ZDB-PUB-141223-6; (decreased size) WT + MO1-klf8 ZDB-PUB-141223-6
- klhl41a: (decreased size) WT + MO2-klhl41a ZDB-PUB-140108-11
- kmt2a: (decreased size) WT + MO1-kmt2a ZDB-PUB-110803-6
- kmt2d: (decreased size) AB + CRISPR14-kmt2d + CRISPR15-kmt2d + CRISPR16-kmt2d ZDB-PUB-240124-10
- kno: (quality) kno<cm17> ZDB-PUB-060503-2
- kri1: (decreased size) kri1<hi2155Tg/hi2155Tg> ZDB-PUB-040708-1; (decreased size) kri1<hi2155Tg> ZDB-PUB-060503-2; (decreased size) kri1<cas002/cas002> ZDB-PUB-150704-3
- krt: (decreased diameter) krt<m699/m699> (AB) ZDB-PUB-970210-22; (quality) krt<m699> (AB) ZDB-PUB-060503-2
- lama1: (morphology) lama1<m268/m268> (AB) ZDB-PUB-970210-10; (quality) lama1<tf235/tf235> ZDB-PUB-060503-2; (quality) lama1<tp82/tp82> ZDB-PUB-060503-2; 45 more
- lama2: (increased diameter) lama2<re16/re16> ZDB-PUB-230204-22; (decreased size) lama2<cl501/cl501> (AB) ZDB-PUB-120907-20; (refractivity) lama2<re16/re16> ZDB-PUB-230204-22; 1 more
- lamb1a: (quality) lamb1a<m135> (AB) ZDB-PUB-060503-2; (quality) lamb1a<tm61/tm61> ZDB-PUB-060503-2; (quality) lamb1a<ti228b/ti228b> ZDB-PUB-060503-2; 20 more
- lamc1 (laminin subunit gamma 1): (quality) lamc1<tm89/tm89> ZDB-PUB-060503-2; (decreased size) lamc1<hi3890Tg> ZDB-PUB-060503-2; (quality) lamc1<ti263a/ti263a> ZDB-PUB-060503-2; 37 more
- lamc3: (edematous) sd2Tg; y1Tg + CRISPR1-lamc3 ZDB-PUB-180209-2
- lars1b: (decreased size) lars1b<cq68/cq68> ZDB-PUB-180929-2
- lasp1: (aplastic) AB + MO1-lasp1 + MO2-lasp1 + MO4-tp53 ZDB-PUB-230122-16; (aplastic) AB + MO1-lasp1 + MO2-lasp1 ZDB-PUB-230122-16
- lbhl: (decreased diameter) AB + MO1-lbhl ZDB-PUB-150523-5
- lca5: (decreased functionality) lca5<zf3156/zf3156> ZDB-PUB-190729-7
- leap2: (increased size) leap2<wmu4/wmu4> ZDB-PUB-241001-5; (increased distance eye) leap2<wmu4/wmu4> ZDB-PUB-241001-5
- lee: (decreased size) lee<m599/m599> (AB) ZDB-PUB-970210-22; (decreased size) lee<m599> (AB) ZDB-PUB-060503-2
- lepa: (decreased size) WT + MO2-lepa ZDB-PUB-120802-10; (decreased size) WT + MO3-lepa ZDB-PUB-120802-10
- lepr: (decreased size) WT + MO1-lepr ZDB-PUB-120802-10
- let: (quality) let<m639> (AB) ZDB-PUB-060503-2
- lft2: (fused with eye) WT + MO3-lft2 ZDB-PUB-070907-26; (fused with eye) WT + TALEN1-lft2 ZDB-PUB-140820-8
- lgi1a: (decreased size) TU + MO2-lgi1a ZDB-PUB-100910-37
- lgi1b: (decreased size) WT + MO1-lgi1b ZDB-PUB-111117-19
- lgsn: (decreased size) WT + MO1-lgsn ZDB-PUB-080415-15; (decreased size) WT + MO2-lgsn ZDB-PUB-080415-15
- lhx2b: (degree of pigmentation) lhx2b<tv42z/tv42z> ZDB-PUB-121220-30; (neoplastic) lhx2b<tv42z/tv42z> ZDB-PUB-970210-35; (neoplasm protruding) lhx2b<tv42z/tv42z> ZDB-PUB-970210-35; 1 more
- lim: (quality) lim<s382> ZDB-PUB-060503-2
- lin9: (decreased size) AB/TU + MO1-lin9 ZDB-PUB-090318-10; (decreased size) AB/TU + MO2-lin9 ZDB-PUB-090318-10
- lingo1b: (decreased size) WT + MO2-lingo1b ZDB-PUB-140102-9; (decreased size) WT + MO3-lingo1b ZDB-PUB-140102-9
- llgl1 (LLGL scribble cell polarity complex component 1): (decreased size) WT + MO1-llgl1 + MO4-tp53 ZDB-PUB-120702-2; (shape) WT + MO2-llgl1 ZDB-PUB-090217-29
- llgl2: (decreased size) llgl2<to6/to6> ZDB-PUB-190425-8
- lln: (quality) lln<cm19> ZDB-PUB-060503-2
- lman2la: (decreased size) lman2la<hi472Tg> ZDB-PUB-060503-2; (decreased size) lman2la<hi472Tg/hi472Tg> ZDB-PUB-040708-1
- lmo2: (edematous) lmo2<vu270/vu270> (AB) ZDB-PUB-120724-24
- lmo4la: (increased size) WT + MO2-lmo4a + MO3-lmo4a ZDB-PUB-070820-2
- lmx1bb: (decreased size) lmx1bb<jj410/jj410> (AB) ZDB-PUB-070629-12
- lnc.cnib1: (decreased size) lnc.cnib1<zf3099/+> ZDB-PUB-190528-12; (decreased size) lnc.cnib1<zf3098/+> ZDB-PUB-190528-12; (decreased amount) lnc.cnib1<zf3099/+> ZDB-PUB-190528-12
- lnc.tie1: (decreased size) s843Tg + MO1-lnc.tie1 + MO2-lnc.tie1 ZDB-PUB-180508-3
- loxa: (colorless) WT + MO2-loxa ZDB-PUB-080512-9; (decreased size) WT + MO2-loxa ZDB-PUB-080512-9
- lpar3: (hemorrhagic) AB + MO2-lpar3 ZDB-PUB-121102-39
- lratb.1: (malformed) AB/TL + MO1-lratb.1 ZDB-PUB-061116-13
- lrit2: (decreased size) AB + MO1-lrit2 ZDB-PUB-200115-9
- lrp2a: (increased size) lrp2a<mw1/mw1> ZDB-PUB-141022-2; (increased size) lrp2a<p5bnc/p5bnc> ZDB-PUB-110317-36; (increased size) lrp2a<mw1/mw1> ZDB-PUB-110503-4; 11 more
- lrp5: (decreased amount) lrp5<sa11097/sa11097> ZDB-PUB-201201-3
- lrpap1: (apoptotic process increased occurrence) lrpap1<zf3843/zf3843> ZDB-PUB-221021-3; (decreased amount) lrpap1<zf3843/zf3843> ZDB-PUB-221021-3; (decreased size) lrpap1<zf3843/zf3843> ZDB-PUB-221021-3; 1 more
- lrrc39: (decreased size) s883Tg + MO1-lrrc39 ZDB-PUB-090310-18
- lrrk2: (edematous) AB + MO4-tp53 + MO7-lrrk2 ZDB-PUB-160608-2; (edematous) AB + MO3-lrrk2 + MO4-tp53 ZDB-PUB-160608-2; (decreased size) AB + MO3-lrrk2 ZDB-PUB-160608-2; 2 more
- lrsam1: (decreased size) TL + MO2-lrsam1 ZDB-PUB-111027-44; (decreased size) TL + MO1-lrsam1 ZDB-PUB-111027-44
- lsm7 (LSM7 homolog, U6 small nuclear RNA and mRNA degradation associated): (decreased size) WT + CRISPR1-lsm7 ZDB-PUB-220121-6
- ltbp1: (decreased size) TU + MO1-ltbp1 ZDB-PUB-220324-9
- ltk: (lacks all parts of type iridophore) ltk<ya347/ya347> (AB) ZDB-PUB-171029-7; (iridophore decreased amount) ltk<ty9/ty9> ZDB-PUB-080331-9; (has fewer parts of type iridophore) ltk<j9s1/j9s1> ZDB-PUB-130710-127; 3 more
- ltv1: (decreased size) ltv1<hi239Tg> ZDB-PUB-060503-2; (decreased size) ltv1<hi239Tg/hi239Tg> ZDB-PUB-040708-1
- lum: (distended) WT + MO1-lum ZDB-PUB-100621-26
- ly6pge: (decreased size) WT + MO1-ly6pge + MO4-tp53 ZDB-PUB-171204-44; (decreased size) WT + MO1-ly6pge ZDB-PUB-171204-44; (apoptotic process increased occurrence) WT + MO1-ly6pge + MO4-tp53 ZDB-PUB-171204-44; 1 more
- lyo: (decreased size) lyo<tft69/tft69> (AB) ZDB-PUB-110119-23
- lzic: (degenerate) WIK/AB + MO2-lzic ZDB-PUB-050607-10; (degenerate) WIK/AB + MO1-lzic ZDB-PUB-050607-10
- lzts2a: (decreased size) WT + MO1-lzts2a ZDB-PUB-111117-24
- mab21l1 (mab-21-like 1): (increased amount) mab21l1<mw714/mw714> ZDB-PUB-210212-8; (decreased amount) mab21l1<mw714/mw714> ZDB-PUB-210212-8; (decreased size) mab21l1<mw714/mw714> ZDB-PUB-210212-8
- mab21l2: (deformed) mab21l2<au10/au10> (AB) ZDB-PUB-190501-7; (decreased size) mab21l2<au10/au10> (AB) ZDB-PUB-190501-7; (decreased size) mab21l2<u517/u517>; nns1Tg ZDB-PUB-201002-59; 16 more
- macc1 (MET transcriptional regulator MACC1): (hypoplastic) WT + MO1-macc1 ZDB-PUB-130416-20
- mak: (quality) mak<s351> ZDB-PUB-060503-2
- mak16: (decreased size) mak16<hi1055aTg/hi1055aTg> ZDB-PUB-040708-1
- malat1: (decreased size) WT + MO1-malat1 ZDB-PUB-180925-10
- mapda: (decreased size) AB + MO1-mapda ZDB-PUB-200115-9
- mapk3: (morphology) WT + MO1-mapk3 ZDB-PUB-071118-49; (morphology) WT + MO5-mapk3 ZDB-PUB-120510-20
- marchf5: (decreased diameter) WT + MO1-marchf5 ZDB-PUB-200108-24
- marcksa: (morphology) WT + MO1-marcksa ZDB-PUB-110803-56; (morphology) WT + MO2-marcksa ZDB-PUB-110803-56; (morphology) WT + MO1-marcksa + MO4-tp53 ZDB-PUB-110803-56; 1 more
- marcksb: (morphology) WT + MO2-marcksb ZDB-PUB-110803-56; (morphology) WT + MO1-marcksb ZDB-PUB-110803-56; (morphology) WT + MO1-marcksb + MO4-tp53 ZDB-PUB-110803-56
- marcksl1a: (decreased size) WT + MO1-marcksl1a ZDB-PUB-160825-7
- marcksl1b: (decreased size) WT + MO2-marcksl1b ZDB-PUB-160825-7
- mars1: (decreased size) mars1<hi4134Tg> ZDB-PUB-060503-2; (decreased size) mars1<hi4134Tg/hi4134Tg> ZDB-PUB-040708-1
- mat2aa: (decreased size) s843Tg + MO2-mat2aa ZDB-PUB-150106-4
- matn1: (decreased pigmentation) WT + MO3-matn1 ZDB-PUB-140123-12; (apoptotic DNA fragmentation increased process quality) WT + MO3-matn1 ZDB-PUB-140123-12
- maza: (morphology) WT + MO1-maza ZDB-PUB-120510-20
- mbnl2: (decreased pigmentation) WT + MO2-mbnl2 ZDB-PUB-110214-19; (decreased pigmentation) WT + MO4-mbnl2 ZDB-PUB-110214-19; (hypoplastic) WT + MO4-mbnl2 ZDB-PUB-110214-19; 5 more
- mcc: (decreased size) WT + MO1-mcc ZDB-PUB-140904-5; (decreased size) WT + MO2-mcc ZDB-PUB-140904-5
- mcm2: (decreased size) WT + MO4-mcm2 ZDB-PUB-181018-8; (decreased size) mcm2<hi1244Tg/hi1244Tg> ZDB-PUB-020521-9; (decreased size) mcm2<hi1244Tg> ZDB-PUB-060503-2; 4 more
- mcm3: (decreased size) mcm3<hi319Tg> ZDB-PUB-060503-2; (decreased size) mcm3<hi3068Tg> ZDB-PUB-060503-2; (decreased size) mcm3<hi319Tg/hi319Tg> ZDB-PUB-040708-1
- mcm3ap: (decreased size) mcm3ap<hi471Tg> ZDB-PUB-060503-2; (decreased size) mcm3ap<hi471Tg/hi471Tg> ZDB-PUB-040708-1; (necrotic) mcm3ap<hi471Tg/hi471Tg> ZDB-PUB-040708-1
- mcm5: (decreased size) mcm5<m850/m850> ZDB-PUB-060503-2; (decreased size) AB + MO1-mcm5 ZDB-PUB-210616-37
- mcm7: (decreased size) WT + MO1-mcm7 ZDB-PUB-181018-8; (decreased size) mcm7<hi1411Tg/hi1411Tg> ZDB-PUB-040708-1; (necrotic) mcm7<hi1411Tg/hi1411Tg> ZDB-PUB-040708-1; 1 more
- mcoln1a: (apoptotic process increased occurrence) mcoln1a<hg82/hg82> ZDB-PUB-170428-2
- mcr: (decreased size) mcr<nt3> ZDB-PUB-060503-2
- mcrs1: (decreased size) mcrs1<ck018/ck018> ZDB-PUB-160608-9
- mctp2b: (malformed) AB + CRISPR1-mctp2b + CRISPR2-mctp2b + CRISPR3-mctp2b ZDB-PUB-200201-3
- mdka: (decreased size) mdka<mi5001/mi5001> (AB) ZDB-PUB-191231-4; (decreased size) WT + MO1-mdka ZDB-PUB-121120-19
- mdm2: (malformed) mdm2<sq27/sq27> ZDB-PUB-150311-20; (malformed) mdm2<sq28/sq28> ZDB-PUB-150311-20; (malformed) mdm2<sq25/sq25> ZDB-PUB-150311-20; 1 more
- mdn1 (midasin AAA ATPase 1): (decreased size) mdn1<sa1349/sa1349> (TL) ZDB-PUB-120207-1
- mecom: (increased distribution) mecom<co1005/co1005> ZDB-PUB-200212-13
- med11: (decreased size) WT + CRISPR1-med11 + CRISPR2-med11 ZDB-PUB-220825-2
- med12: (decreased size) AB + MO2-med12 ZDB-PUB-110914-17; (decreased size) med12<ta76b/ta76b> ZDB-PUB-970210-17; (quality) med12<m807/m807> ZDB-PUB-060503-2; 4 more
- med13b: (decreased size) AB + MO2-med13b ZDB-PUB-140820-1
- med19b (mediator complex subunit 19b): (decreased size) med19b<hi1518Tg/hi1518Tg> ZDB-PUB-040708-1
- med29: (quality) med29<hi428Tg> ZDB-PUB-060503-2
- meis1b: (decreased size) WT + MO2-meis1b ZDB-PUB-080801-2; (decreased size) WT + MO1-meis1b ZDB-PUB-080218-30
- melk (maternal embryonic leucine zipper kinase): (decreased size) WT + MO1-melk ZDB-PUB-061222-9; (decreased size) WT + MO2-melk ZDB-PUB-061222-9
- mettl3: (decreased size) WT + MO1-mettl3 ZDB-PUB-140317-11
- mfn2: (decreased size) WT + MO1-mfn2 ZDB-PUB-101027-4
- mfrp: (decreased size) mfrp<mw78/mw78> ZDB-PUB-161222-1; (transverse plane decreased length) mfrp<mw78/mw78> ZDB-PUB-161222-1
- mgaa: (decreased size) WT + MO1-mgaa ZDB-PUB-100105-40; (decreased size) WT + MO3-mgaa ZDB-PUB-100105-40; (decreased size) WT + MO2-mgaa ZDB-PUB-100105-40
- mgf: (decreased size) mgf<nt5> ZDB-PUB-060503-2
- mgr: (decreased size) mgr<m174> (AB) ZDB-PUB-060503-2
- mib1: (decreased size) mib1<hi904Tg/hi904Tg> ZDB-PUB-040708-1; (proliferative region increased size) mib1<ta52b/ta52b> ZDB-PUB-100408-18; (proliferative region mislocalised) mib1<ta52b/ta52b> ZDB-PUB-100408-18; 1 more
- mic: (decreased size) mic<tm329/tm329> ZDB-PUB-970210-16; (decreased size) mic<tm329> ZDB-PUB-060503-2
- mif: (morphology) AB/TU + CRISPR1-mif + CRISPR2-mif ZDB-PUB-210625-3; (malformed) WT + MO3-mif ZDB-PUB-071219-3; (decreased size) WT + MO3-mif ZDB-PUB-071219-3; 4 more
- mio: (decreased size) mio<tm88z/tm88z> ZDB-PUB-970210-36
- mios: (decreased size) TL + MO2-mios ZDB-PUB-210112-2; (decreased size) TL + MO1-mios ZDB-PUB-210112-2; (decreased size) TL + MO3-mios ZDB-PUB-210112-2
- mir125b-1: (decreased size) WT + MO1-mir125b-1 ZDB-PUB-090319-19
- mir20b: (edematous) s883Tg + MO2-mir20b ZDB-PUB-200214-3
- mir27a: (decreased size) AB + MO2-mir27a ZDB-PUB-170621-12
- miz: (decreased size) miz<m293/m293> (AB) ZDB-PUB-970210-22; (decreased size) miz<m293> (AB) ZDB-PUB-060503-2
- mkxa: (decreased size) WT + MO2-mkxa ZDB-PUB-091221-25
- mlk: (decreased size) mlk<tv10/tv10> ZDB-PUB-060503-2; (decreased size) mlk<tv10/tv10> ZDB-PUB-970210-16; (decreased size) mlk<tg2/tg2> ZDB-PUB-060503-2; 6 more
- mmachc: (decreased size) mmachc<hg12/hg12> (EKW) ZDB-PUB-200403-116
- mmp14a: (decreased diameter) WT + MO5-mmp14a + MO5-tp53 ZDB-PUB-130125-14; (decreased size) WT + MO5-mmp14a + MO5-tp53 ZDB-PUB-130125-14; (decreased size) WT + MO4-mmp14a + MO5-tp53 ZDB-PUB-130125-14; 1 more
- mmp2 (matrix metallopeptidase 2): (decreased diameter) WT + MO2-mmp2 + MO5-tp53 ZDB-PUB-130125-14
- mnr: (decreased size) mnr<gl9> ZDB-PUB-081022-20
- mob4: (decreased size) WT + MO1-mob4 ZDB-PUB-230315-36; (cell population proliferation decreased occurrence) WT + MO1-mob4 ZDB-PUB-230315-36; (decreased size) WT + CRISPR2-mob4 ZDB-PUB-230315-36
- mpc1: (decreased size) TU + MO1-mpc1 ZDB-PUB-170412-6
- mpc2b: (decreased size) TU + MO1-mpc2b ZDB-PUB-170412-6
- mphosph10: (decreased size) mphosph10<zju10/zju10> ZDB-PUB-190219-8
- mpi: (decreased size) AB + MO1-mpi ZDB-PUB-170624-2; (decreased size) AB + MO1-mpi ZDB-PUB-120822-17
- mpnd: (decreased size) AB + MO1-mpnd ZDB-PUB-100105-30
- mpv17: (iridophore decreased amount) mpv17<b18/b18> ZDB-PUB-130729-5; (lacks all parts of type iridophore) mpv17<a9/a9> ZDB-PUB-160707-3; (iridophore absence of anatomical entity) mpv17<cig10b/cig10b> ZDB-PUB-210922-6; 8 more
- mre: (quality) mre<a6> (AB) ZDB-PUB-060503-2
- msi1b: (immature) RW + MO1-msi1b ZDB-PUB-120326-17; (decreased size) RW + MO1-msi1b ZDB-PUB-120326-17; (immature) RW + MO2-msi1b ZDB-PUB-120326-17; 1 more
- msi2b: (atrophied) WT + MO2-msi2b + MO4-tp53 ZDB-PUB-140318-2; (aplastic) WT + MO1-msi2b + MO4-tp53 ZDB-PUB-140318-2; (aplastic) WT + MO2-msi2b + MO4-tp53 ZDB-PUB-140318-2; 3 more
- msk: (morphology) msk<a4> (AB) ZDB-PUB-970812-14; (pigmentation absent) msk<a4> (AB) ZDB-PUB-970812-14; (quality) msk<a4> (AB) ZDB-PUB-060503-2
- msx1a: (decreased size) WT + MO2-msx1a ZDB-PUB-120514-16
- mt2: (melanoblast increased amount) WT + MO1-mt2 ZDB-PUB-220907-16
- mtc: (quality) mtc<ta221/ta221> ZDB-PUB-060503-2
- mtch2: (decreased size) AB + MO1-mtch2 ZDB-PUB-160729-2; (decreased size) AB + MO2-mtch2 ZDB-PUB-160729-2
- mthfd1l: (decreased size) WT + MO2-mthfd1l ZDB-PUB-210717-7; (decreased size) WT + MO1-mthfd1l ZDB-PUB-210717-7
- mti: (quality) mti<s512> ZDB-PUB-060503-2; (quality) mti<s528> ZDB-PUB-060503-2; (quality) mti<s113> ZDB-PUB-060503-2; 2 more
- mtrex: (decreased size) mtrex<j24e1/j24e1> (SJD/C32) ZDB-PUB-070625-3
- mur: (decreased size) mur<th257/th257> ZDB-PUB-970210-19
- mvda: (morphology) WT + MO1-mvda ZDB-PUB-210601-2; (apoptotic process increased process quality) WT + MO1-mvda ZDB-PUB-210601-2
- mvp: (morphology) WT + MO3-mvp ZDB-PUB-120510-20
- myb: (decreased size) WT + MO1-myb ZDB-PUB-080801-18
- mybbp1a: (decreased size) mybbp1a<hi1552Tg> ZDB-PUB-060503-2; (decreased size) mybbp1a<hi1552Tg/hi1552Tg> ZDB-PUB-040708-1
- mybpc1: (malformed) WT + MO2-mybpc1 ZDB-PUB-130805-21
- mych: (decreased size) AB + MO1-mych ZDB-PUB-080501-11
- myh10: (morphology) AB + MO1-myh10 ZDB-PUB-141203-64
- myh9a: (morphology) AB + MO3-myh9a ZDB-PUB-141203-64
- mynn: (decreased size) mynn<ioz054Gt/ioz054Gt> ZDB-PUB-220622-19; (increased distribution) mynn<ioz054Gt/ioz054Gt> ZDB-PUB-220622-19
- myo18aa: (decreased size) WT + MO1-myo18aa ZDB-PUB-140828-5
- myo18ab: (decreased size) WT + MO1-myo18ab ZDB-PUB-140828-5
- myo1ha: (decreased size) TU + MO1-myo1ha ZDB-PUB-180710-16
- myo1hb (myosin IHb): (decreased size) TU + MO1-myo1hb ZDB-PUB-180710-16
- myoc: (epithelial cell absent) myoc<ucl2/ucl2> (AB) ZDB-PUB-210213-9
- myrf: (decreased size) AB + MO1-myrf ZDB-PUB-190608-8
- mysm1: (malformed) AB + MO1-mysm1 ZDB-PUB-100105-30
- naa10: (morphology) WT + MO1-naa10 + MO4-tp53 ZDB-PUB-150808-2; (malformed) WT + MO2-naa10 ZDB-PUB-150808-2; (morphology) WT + MO2-naa10 ZDB-PUB-150808-2; 3 more
- naca: (iridophore disorganized) naca<t30953/t30953> ZDB-PUB-150929-13
- nampt1 (nicotinamide phosphoribosyltransferase 1): (decreased size) nampt1<t10pm/t10pm>; cz3331Tg + MO1-nampt1 ZDB-PUB-240430-8; (decreased size) cz3331Tg + MO1-nampt1 ZDB-PUB-240430-8
- nba: (decreased size) nba<da10> (AB) ZDB-PUB-060503-2
- nbc: (quality) nbc<da56> ZDB-PUB-060503-2
- nbd: (decreased size) nbd<da54> ZDB-PUB-060503-2
- nbe: (quality) nbe<dl01> ZDB-PUB-060503-2
- nbf: (quality) nbf<dl02> ZDB-PUB-060503-2
- nbg: (quality) nbg<dl03> ZDB-PUB-060503-2
- nbl1: (decreased size) WT + MO2-nbl1 ZDB-PUB-090330-11
- ncapd2: (decreased size) WT + MO1-ncapd2 ZDB-PUB-090716-9
- ncapg: (decreased size) ncapg<s105/s105> (TL) ZDB-PUB-090716-9
- ncaph: (decreased size) WT + MO1-ncaph ZDB-PUB-090716-9
- ncbp2: (decreased size) ncbp2<hi1579Tg/hi1579Tg> ZDB-PUB-040708-1; (necrotic) ncbp2<hi1579Tg/hi1579Tg> ZDB-PUB-040708-1; (decreased size) ncbp2<hi1579Tg> ZDB-PUB-060503-2
- ncstn (nicastrin): (epithelium decreased pigmentation) ncstn<hi1384Tg/hi1384Tg> ZDB-PUB-190823-12
- ndr1: (malformed) ndr1<hi975Tg/hi975Tg> ZDB-PUB-081203-33; (decreased amount) ndr1<hi975Tg/hi975Tg> ZDB-PUB-081203-33; (fused with eye) ndr1<cz35/cz35> ZDB-PUB-970602-19; 20 more
- ndr2: (anterior region decreased distance eye anterior region) ndr2<tf219/tf219> ZDB-PUB-970210-11; (fused with eye) ndr2<m294/m294> (AB) ZDB-PUB-970210-10; (fused with eye) ndr2<m294/m294> (AB) ZDB-PUB-000309-27; 34 more
- ndrg4: (decreased size) WT + MO2-ndrg4 ZDB-PUB-080415-16; (decreased size) WT + MO2-ndrg4 ZDB-PUB-161203-13; (decreased size) WT + CRISPR1-ndrg4 ZDB-PUB-161203-13
- ndst1a: (decreased size) WT + MO2-ndst1a + MO4-tp53 ZDB-PUB-150315-6; (decreased size) WT + MO1-ndst1a + MO4-tp53 ZDB-PUB-150315-6
- ndufs5: (decreased size) ndufs5<hi235Tg> ZDB-PUB-060503-2
- neflb: (decreased size) AB + MO1-neflb + MO4-tp53 ZDB-PUB-181221-6; (decreased size) AB + MO1-neflb ZDB-PUB-181221-6
- nek1: (decreased size) WT + MO1-nek1 ZDB-PUB-170214-152
- nek2: (apoptotic) WT + MO1-nek2 ZDB-PUB-130927-22; (decreased size) WT + MO1-nek2 ZDB-PUB-130927-22
- neo1a: (decreased size) AB + CRISPR1-neo1a + CRISPR2-neo1a ZDB-PUB-190811-5; (decreased size) AB + MO2-neo1a ZDB-PUB-190811-5
- neo1b: (decreased size) AB + CRISPR1-neo1b + CRISPR2-neo1b ZDB-PUB-190811-5
- nes: (decreased size) AB + MO1-nes ZDB-PUB-100223-59; (decreased size) AB + MO2-nes ZDB-PUB-100223-59; (disorganized) AB + MO1-nes ZDB-PUB-100223-59; 1 more
- neurod1: (decreased size) AB + CRISPR1-neurod1 ZDB-PUB-151119-1
- neurod4: (morphology) AB/TU + CRISPR10-neurod4 + CRISPR9-neurod4 ZDB-PUB-210625-3
- nfatc1: (edematous) nfatc1<um264/um264> ZDB-PUB-191001-3
- nfyc: (decreased size) nfyc<hi2019Tg> ZDB-PUB-060503-2; (decreased size) nfyc<hi962Tg/hi962Tg> ZDB-PUB-040708-1; (decreased size) nfyc<hi962Tg> ZDB-PUB-060503-2
- nid1a (nidogen 1a): (decreased size) ua1013Tg + MO2-nid1a ZDB-PUB-190430-8
- nid1b: (decreased size) ua1013Tg + MO2-nid1b ZDB-PUB-190430-8
- nie: (quality) nie<m743> (AB) ZDB-PUB-060503-2; (decreased diameter) nie<m743/m743> (AB) ZDB-PUB-970210-22
- nifk: (decreased size) nifk<hi1581Tg/hi1581Tg> ZDB-PUB-040708-1
- nin: (decreased size) WT + MO1-nin ZDB-PUB-120831-3
- ninl: (decreased size) TL + MO1-ninl ZDB-PUB-151021-4; (decreased size) WT + MO2-ninl ZDB-PUB-151021-1
- nipblb: (decreased size) AB + MO3-nipblb ZDB-PUB-131119-22
- nkap: (edematous) nkap<zf3216/zf3216> (AB) ZDB-PUB-191008-1; (decreased size) nkap<hi2991Tg> ZDB-PUB-060503-2; (edematous) AB + CRISPR1-nkap ZDB-PUB-191008-1; 2 more

Identifier: ZFA:0000107
Synonyms: eyes
Parent terms: is a anatomical entity; is a cavitated compound organ; part of head; part of visual system
Child terms with annotated genes: pupil (20); corneal primordium (1); optic furrow (12); sclera (3); anterior segment eye (592); posterior segment eye (808)
